Organism: Mus musculus
Source: miEAA, GO Annotations indirect mature

microRNAs (6):
mmu-miR-139-5p, mmu-miR-582-3p, mmu-miR-142a-3p, mmu-miR-5112, mmu-miR-3961, mmu-miR-3471

microRNA set: 3-oxo-5-beta-steroid 4-dehydrogenase activity (GO:0047568)
